# GOCC_FLEMMING_BODY

Organism: Homo sapiens
Source: MSigDB 2026.2.Hs, GO cellular component

Flemming body

Members (25):
- ANKRD45 (ankyrin repeat domain 45)
- ARF6 (ARF GTPase 6)
- BIRC6 (baculoviral IAP repeat containing 6)
- CAPG (capping actin protein, gelsolin like)
- CEP55 (centrosomal protein 55)
- CHMP4C (charged multivesicular body protein 4C)
- CNTRL (centriolin)
- DCDC1 (doublecortin domain containing 1)
- EXOC1 (exocyst complex component 1)
- EXOC2 (exocyst complex component 2)
- EXOC4 (exocyst complex component 4)
- EXOC6 (exocyst complex component 6)
- EXOC7 (exocyst complex component 7)
- IST1 (IST1 factor associated with ESCRT-III)
- KIF23 (kinesin family member 23)
- MICAL3 (microtubule associated monooxygenase, calponin and LIM domain containing 3)
- NUP62 (nucleoporin 62)
- OR2A4 (olfactory receptor family 2 subfamily A member 4)
- PDCD6IP (programmed cell death 6 interacting protein)
- RACGAP1 (Rac GTPase activating protein 1)
- RALA (RAS like proto-oncogene A)
- TSG101 (tumor susceptibility 101)
- VPS4A (vacuolar protein sorting 4 homolog A)
- VPS4B (vacuolar protein sorting 4 homolog B)
- ZFYVE19 (zinc finger FYVE-type containing 19)

Exact source: GO:0090543
